Organism: Drosophila melanogaster
Source: Gene Ontology annotations
Aspect: biological process
Evidence codes: IEA electronic annotation

Genes annotated directly (1):
- CG7920 (uncharacterized protein): involved in, IEA

GO term: acetate metabolic process
The chemical reactions and pathways involving acetate, the anion of acetic acid.
Identifier: GO:0006083
Synonyms: acetate metabolism
Parent terms: is a monocarboxylic acid metabolic process
